microRNA set: myofibroblast contraction (GO:1990764)
Species: Mus musculus
Database: miEAA, GO Annotations indirect mature

microRNAs (2):
- mmu-miR-301b-3p
- mmu-miR-223-3p
